Gene set: PMC5263239-mmc2.xls-THP-1 - MLL-AF9-Non-spreading Targets Gene Names 1900 Unique KMT2A
Species: Homo sapiens
Database: Enrichr library Rummagene transcription factors
Study: PMC5263239
Set type: gene sets mined from supplementary tables of open-access papers
Resource: https://rummagene.com/

Genes (1710):
THAP4, PIBF1, GPD2, CNKSR3, E2F5, NRF1, RNF34, NR3C1, PDSS2, EPHX1, SP3, ALKAL1, KRIT1, HCFC2, SP100, MATN2, TMPPE, NAE1, SERBP1, SPIN4, HSDL2, PRKAR2A, UBQLN2, FNBP1, B3GALT4,
SLC35D3, AMOTL1, ITGA4, MIDEAS, SLC25A15, COMMD3, SLC7A11, ZNF354C, CLYBL, MYCBP2, DBX2, PDGFRL, XRN2, HNRNPU, RYBP, POMP, STXBP5L, CASP8, MTREX, ABCC4, SPATS1, SH3BGRL2, SLC35E3, LEPROTL1, SLC4A4,
PTGER4, BEND6, TYW5, ZDHHC2, RNF13, YAF2, HIVEP2, PRR16, ZNF880, ME3, GCLC, ZNF726, COMMD10, DIS3, DNAI4, TMEM106B, METTL15, WWC2, PDGFD, INTS6, PTGS2, ACER2, SMIM19, KRCC1, CD302,
NRIP1, DHRS4L2, SLC25A36, FKBP3, PGM3, SMIM8, AFF1, MCOLN3, ZNF208, HOXA5, NUDT6, PEX2, TOMM70, SFT2D2, BAALC, RWDD2A, RRAGA, LATS1, CNOT2, IFT88, ZBTB10, TMEM169, RUNX1T1, SYBU, GAB1,
PLEKHG1, LRRC8B, RFTN1, BMP8B, TRAF1, AP4E1, UBE2E1, RBMS1, ZNF280D, SACK1B, HEATR5B, CRTAP, ARHGAP31, TBC1D1, PCCA, NR5A2, VGLL3, USP18, ESYT3, PECAM1, PCDHAC2, ZDHHC17, PDIA5, USP24, FBXO9,
TATDN3, HSD17B4, LRRK2, PCDHB2, PDS5B, TAF5L, SLC2A13, SLC25A24, MGST1, ENDOD1, BST1, EFCAB14, MRPL9, PSMC2, FBXO30, USP45, PITPNC1, ADGRF3, METTL21A, ZNF841, SLC22A5, UBE2K, KDM5B, NCOA3, TCF4,
THOC7, CAMK4, ZNF174, GPRIN3, ENAH, EIF5A2, STXBP6, ADAT2, RNF19A, EIF5B, CD44, CEP350, TWIST1, SIRT1, ARAP2, IL18, SNX24, PCMTD1, ZIC2, MOB1A, SLCO4C1, SCLT1, NKX3-2, ZDHHC3, PSIP1,
ANKRD12, ROCK1, LSM1, CLOCK, ZNF703, GPR75-ASB3, DOCK7, DENND4C, PLAC8, HOXA11, ALDH1L2, TGFBR1, GSK3B, TBC1D9B, ITSN2, CGAS, TMEM131L, DUSP26, NOD1, IGFBP7, PTPRK, P2RY2, KHDRBS2, SCAF8, CA8,
RAB27A, CCDC85A, MTMR10, CDKN2C, ZNF692, ANKRD17, CERKL, IBTK, GABRA4, IKZF3, CAT, HNRNPR, IKZF2, LOX, KIF21A, COX7A2, CYP7B1, CTAGE9, IL1RN, ST3GAL4, TET2, BCAT1, AKAP11, FDFT1, REV3L,
SPOPL, NR4A2, STEAP4, RRAS2, GNAI1, MDGA1, OSTM1, ATIC, ITGAV, NSL1, SHPRH, LRRC41, UGT8, LMNB1, GON4L, NUP43, UBR3, SKIDA1, GRB10, PIGB, IRX3, TAF4, MED14, FLI1, NFKBIZ,
BMAL2, SFRP4, RNF38, GLYR1, ITGA2, SLC16A2, TBC1D30, RNF170, THSD7A, SEMA6A, MAD2L1, PRMT6, SESN1, CYRIB, MGST2, ME1, GJA3, BTG1, HS6ST3, CDC73, E2F7, SIX1, TRANK1, RHEB, TBX3,
EMB, METTL15P1, FNDC3B, CENPN, MIA2, MAFB, TRIM24, NEMP2, FOXD1, CEPT1, IKZF1, RAP1BL, PPP1R3G, GAS2L3, PLOD1, KLF4, YY1AP1, PPFIA2, SLC11A2, HECTD4, HDAC9, CAMK2D, GOLIM4, ADIPOR2, BACH1,
RARS2, ADA, LPAR1, WDHD1, ZAR1, OSBPL8, PGGT1B, ZNF398, GMFB, SLC40A1, RDX, METTL24, AP5M1, TTC13, DAP3, DCAF12L1, RIMS2, RICTOR, RESF1, POLH, ZZZ3, CPQ, DYRK1A, ADRB2, RASSF3,
MYBL1, HSF2, FZD2, CASP3, PEX3, TGS1, SAP30L, HMGN3, GTF2H5, ABHD18, HOXA6, HOOK3, ERLEC1, NR2F1, INVS, PERP, SCP2, ARHGAP26, SNX14, SMYD2, PIP4P2, PRICKLE1, CDKN2AIP, MOB1B, DHRS4,
CXCL1, ZNF728, MCTP1, PLAAT5, MAP7, MAN1A1, MACROH2A1, NFKBIA, VANGL1, ZBTB35, SPAG1, DNAJB14, COMMD3-BMI1, CATSPERE, KIF2A, SCCPDH, SLAIN2, MBNL1, PYGO1, ITGB5, BEND3, BACH2, FGGY, FAT1, DPYSL2,
DCK, CRISPLD1, MTERF3, SMURF2, FAM110B, ERP44, BAG2, LRIG1, DUT, PRDM2, FOXL2, GXYLT1, LAMA3, KHDC1, EXOSC7, TRIM58, FAIM, FOXO1, MRPL57, ADAMTS3, PRRG4, MCM4, POLQ, PIGY, NUDT19,
FAF1, SIM1, SPRTN, ZNF91, SUCO, SHISAL2A, ITGB1BP1, STK3, ADGRA2, SMC6, CNOT6L, TRAF6, PALM2AKAP2, NDUFB1, DOCK5, YTHDF2, BMP2, SNAPC3, ZC3H12C, BHLHE40, PSME4, SLC19A2, PAQR8, AP4B1, VCAN,
WASL, BTAF1, PM20D2, RPL15, PJA2, HBEGF, SLF1, DACH1, KBTBD7, KLHL2, SPTSSB, METAP1, SOX4, RUNX1, ZSWIM6, ZYG11B, PRKAA1, RAP1A, GNB5, PLPP5, TUBA8, HOXA10, APLP2, LDHB, H3-3A,
HOMER1, FAM151B, HTR2C, KDM1A, FRMD3, PGD, MAP1LC3B, COA6, ZC3HAV1L, KAT2B, CEBPA, GNG5B, FNBP1L, RASAL2, KCND2, PACC1, MBP, RELCH, NCK1, PSD3, USP47, PIAS2, PPP1R36, URB2, ESCO2,
PLAGL1, VEGFC, INTS7, PXK, STT3A, ZBTB18, PKN2, GPX7, WDR26, TMBIM4, PPP3CA, RPAP2, SNX29P2, LATS2, GCLM, ATP8B1, KCTD9, TNFRSF10A, API5, B4GALT6, ATP5F1A, ZNF326, SPEF2, RIGI, SLAIN1,
SPATA7, GSR, DNM3, KPNA4, ROBO1, NCALD, RNF180, ZBTB33, DNAJC2, IRX5, DNAJB9, SSH2, DCBLD2, RASA2, SYK, NPY5R, ZNF217, DPH5, TNFRSF21, FNIP1, EFCAB5, KIF18A, CXCL3, HPDL, CDKN1B,
GFI1, TMEM243, ADAMTS5, VAT1L, ZBTB25, KIT, CADM2, ZNF878, NFKB1, RNF115, LANCL1, CD47, CCNE2, VPS37A, MED13, DNAH14, DDX59, ZC3H14, RAB32, NLGN4Y, DDHD2, SLC2A10, FUCA2, CDH2, FCHSD2,
EPSTI1, TRMT13, SNX13, ELF2, L3MBTL3, WDFY1, WEE1, STAC, DTL, CCDC138, MAML1, LRRK1, RBM26, PPP1R9B, STIM1, SEC31A, CNTNAP3B, RIPK2, TNFRSF10D, TICAM2, MTERF1, ZNRF2, MFSD8, MANEA, EXOSC6,
DDX24, CCDC47, GALK2, NEUROG1, SMAGP, PDE5A, NIPA1, MAP3K4, HENMT1, TMEM70, DCAF10, PIK3CD, FAM3C, MICAL1, CMPK1, FBXO43, CPLANE1, DMRT3, CDYL2, FCHO2, COP1, GAB4, RWDD1, ZC3H15, SACS,
EHHADH, SSX2IP, IL6ST, USP46, FZD3, ATP1B1, NAA16, GEM, ZNF800, RAP2B, PREX1, GPR27, NID1, CMTM8, EIF1B, WDR76, STIM2, CPSF3, ATF7IP2, PPHLN1, GTPBP10, GYPC, MPC1, TCEANC2, DTX3L,
SLC35D1, DNAH8, BPNT2, GLMN, BHLHE41, PTGER2, CTTNBP2, BCL7A, ABCD3, EBAG9, NSD3, ST8SIA6, ZDHHC14, MSRB3, SCAF4, MAN2A1, F5, MPC2, RCBTB2, NKX2-4, ABTB2, TBC1D5, TMEM35B, CDC42SE2, CDC37L1,
DEPDC1, LBR, UAP1, ATG4B, POLR3C, SAMD4A, TANC1, ARFGEF1, CRB1, STX11, SLCO3A1, NFIC, CEP57L1, REST, SLMAP, PPP2R5E, PTGFRN, AEBP2, KATNAL1, RAP1GDS1, SDCBP, MAGI3, GTF2I, OSBPL9, ANKRD50,
CNOT7, NENF, PIGN, RPRD1A, KHDC1L, MPPE1, LPIN1, CAB39, FAM47E, MIMS1, PCDH7, NDFIP1, SEC24B, TAP2, ZBTB2, PARP14, CLDN23, GCFC2, SLC38A2, BIK, ATP6V1A, USP13, PPP3CC, TNFRSF10C, FAM163A,
TBC1D20, RFX8, BARX1, G0S2, CCDC112, PGAP4, KDSR, MCFD2, PRKCI, PSMB9, PPP3R1, OLIG1, NRROS, FAM221A, RNF11, CMYA5, RBM43, ZDHHC21, NT5DC1, ATP7A, RXYLT1, SNURF, DCPH1, PUS10, INTS13,
DZIP1, HACD4, SEMA3A, ZNF394, C2CD5, MON2, PCMT1, RGS2, MAPRE2, CD1D, C2CD4A, GPR63, KCTD3, SLC10A4, KMT2C, AMIGO2, OLA1, MTRF1L, SMAP1, CDK8, ADGRA3, FBXW7, TBC1D4, HMGB2, SH3KBP1,
TBL1XR1, FAM162B, TMTC2, KBTBD3, CHSY3, CTAGE4, SP9, HSPA4L, NTNG1, SLC30A1, GPR85, UBE2NL, GEN1, RNF135, FZD1, SGCB, ATP10D, FGD6, CERS6, CUL1, ZNF670, GLRB, TMED7, ZNF248, SPRED2,
FAM111A, AK4, PLIN2, WDSUB1, RTN1, IFNAR1, MARS2, TAX1BP1, HINT1, ZIC5, CCDC83, ZNRF3, UCP2, SRI, CDC40, PFN4, PTPN12, AGA, ADRB1, RSBN1L, SENP5, FAM229B, DUSP4, GPR150, SKA2,
SCARB2, ASH1L, ZNF718, PDE7B, SOAT1, FZD6, ETS1, CILK1, SLC35A3, GIMAP8, PNRC1, DTWD1, ADAMTS2, LRIG3, OXCT1, TXNRD1, WBP4, LNPEP, SYNCRIP, DGKH, UBE2D3, COG2, EXOC5, CCSAP, MVB12B,
KCTD12, SPOCK1, PDE11A, ORMDL1, OSGIN2, ITPR1, CTAGE6, TLK1, VWA8, SMAD3, MGA, AIDA, PDP1, SUCLG2, TAP1, ZNF117, CLASP2, CEP112, MIGA1, DCLRE1B, GLUL, MGAT4A, TMEM117, IL1B, TRAPPC8,
DHX29, EML5, RUFY3, ITPKB, RASGRF2, TMED5, FBXO36, SOBP, BMP4, PTPDC1, GRSF1, TNFAIP8, CEP295, SLC25A40, EPAS1, RIPPLY2, UBXN2A, WDR91, SLC71A1, SOCS4, RO60, MLLT11, DMXL1, MAP1LC3B2, PRELID2,
WTAP, ZNF732, BASP1, CA3, LIN54, ZNF562, KCNK2, ZHX2, GOLM2, STEAP2, PYGL, RB1CC1, PIK3CA, DBF4, SLC41A1, CIBAR1, MDGA2, ZFHX3, ATP11B, EHBP1, LHX9, USP34, RPS27L, CTR9, RIC1,
HEXIM2, TGFBR3, ERN1, MYO6, GOLPH3, KCMF1, MAP2K1, NDUFAF6, PPM1H, GLIS3, CKAP2, SSPN, NT5C1A, PRDX4, LRRFIP2, NCOA7, SOS2, SPAG6, RAD23B, LETM2, RNF145, VPS13B, SEMA3C, TSC22D1, OTULINL,
CMPK2, INPP4B, MKLN1, FOXP1, PHTF2, PAQR9, ABL1, B3GNT2, PDE3B, OTX1, JDP2, FILIP1L, GGH, FOXO3, DNTTIP2, CENPL, SERAC1, RNGTT, AASDHPPT, TAB2, TWSG1, BIRC6, RASA1, SUGCT, SQOR,
SLC20A2, DDX42, ATP6V1H, TPP2, ERMARD, CD274, ASH2L, ABHD12, NREP, DDX60, CTAGE1, CPVL, PHACTR2, PTPRJ, SESTD1, TMA16, SAV1, GNB4, BAZ2B, AMMECR1, FUBP1, NAB1, ADGRG5, CXCL2, TGFBR2,
RAB27B, UBR7, NAAA, ZNF90, ATOH8, YTHDC2, ZFYVE9, NNT, ARHGEF17, DPYD, ZCCHC3, GBE1, FKTN, SNTB1, CREB1, ERCC6L2, KCNQ3, KCNQ5, ZBTB24, MMS22L, CEP43, HECTD1, WWP1, STK39, LACC1,
PFN2, ARHGAP25, UNC5C, SYT10, RFX3, SAMD13, ZNF804A, CCDC25, RSBN1, CCDC170, ENPP4, SMAD7, MOB4, F3, AOAH, BCL2, FAM174B, CXXC5, ABCA5, AGL, UCHL5, SH3RF1, ANKRD46, SNX29, MOXD1,
TMEM123, DGKZ, KITLG, B3GALNT1, VPS54, COPB1, CGGBP1, RGS22, SNX4, PURA, PTBP3, PMS1, EEIG2, PHLDA1, SLC35F2, TRAK2, CDC42EP3, CEP76, NUDT3, METTL5, CBFB, MRPL44, HAAO, ALX1, DCAF12L2,
SP110, SCRN3, RNMT, MAPK1, MPLKIP, RPS6KA2, FRG1, MARCKS, LDLRAD4, PCDHGA11, TMTC1, ZNF708, PSMB8, FBXO10, SLC30A7, SHE, TENT2, FANCL, PTPN22, PRIMPOL, MAT2B, SS18, ZNF99, DSC3, FAM199X,
TRIM13, PSMA1, UCK2, SAMD5, TM2D1, PHKB, RFX7, KLHL28, INTS15, CD2AP, MRPS35, FAM228B, SMAD5, TAPT1, EFNA5, PRKAG2, ERO1A, ZNF716, CPD, HMMR, YAE1, RTCA, IMPA2, PSMD14, CDC42SE1,
DEGS1, RELL1, DCAF7, MEOX2, BAHCC1, BIRC2, MMP16, SUPT20H, ZFAND5, COMMD5, DCAF5, LEMD3, RALA, CBX1, SREK1, PRR11, PPTC7, DTNA, HIPK3, MB21D2, AZIN1, FBXO45, OXR1, STRADB, TRERF1,
ZNF639, GNAS, DUSP6, YTHDF3, TSTD3P, G3BP1, UBASH3B, PNMA2, HSD17B11, DOP1A, STXBP3, PPIC, MAGI2, FAM47E-STBD1, SGK3, SLC22A16, ORC3, FAM227B, HEBP2, TMEM45A, IRF2BP2, HAUS1, MPHOSPH8, PLEKHM3, SKA3,
ARL13B, SNRPF, LMO2, LYSMD3, BMI1, TMEM42, GGPS1, CRYBG3, CHST11, WT1, DEF6, WNT11, POLG2, B3GLCT, MIOS, ANKIB1, ZNF496, ARL1, ARHGAP15, NAA50, ADH5, RNF111, SNX9, PPM1L, USF1,
ADAM22, FOXN3, PSTPIP2, ISOC1, EIF4E, POPDC1, SASS6, NFAT5, LRCH1, FBXO4, CRPPA, ASCC3, HPF1, DSCC1, ZBTB41, PTP4A1, ASPH, ERBIN, DISC1, KLHL20, AMPD3, DOCK2, NEDD4, NCAM2, CTNNB1,
PARP9, RASSF5, P2RY1, TUBB6, ZNF709, CITED2, SC5D, SLC1A4, SOS1, CPOX, NEGR1, SDCCAG8, LIN9, NKAIN1, CAMSAP1, TLE4, GK5, CEBPD, TLR2, NKAIN2, PIK3R1, MATR3, CCDC126, RAB3GAP2, BOC,
NOS1AP, TLNRD1, CNIH3, PPP2R5A, PSMG2, PDGFC, GON7, UBXN2B, LRRC8D, ITFG1, HYLS1, FLVCR1, SLC35F5, DCAF6, RNF103, PLK4, JAK2, CCNO, PGM1, OTUD4, LRP12, GNAI3, DENND1B, LRRC1, PARP8,
RAB23, PSAT1, RTN4, USP38, HP1BP3, ATXN2, ZNF592, FSD1L, PRKDC, HOXA9, NUDT9, KCNN2, MTHFS, TSC22D2, MANBA, EBF2, PIGK, BHLHE22, BMP8A, IFIH1, CDCA7, FBN2, VLDLR, HEYL, AK4P3,
NIPSNAP3A, HADH, SYNPO2, TMEM50A, SNAP91, ETNK1, PROK2, KLHDC2, ZNF595, HERC3, RNF141, OSR2, SLTM, TMEM126A, GSTK1, CLCC1, RBM34, IRAK1BP1, TCTN1, CHPT1, S100A11, ASB3, ATP23, DECR1, IRS1,
FANCM, XPO5, CD46, B3GALNT2, MAN1A2, NOG, ZNF266, DNAJC3, RBKS, GNPAT, TRIM25, POLE2, TMED7-TICAM2, SLC16A1, LHX2, ANO6, POU4F2, EFR3A, AKAP7, FAM20B, AP3B1, COQ8A, PRKACB, USP41P, KLHL42,
LRRC58, SMIM15, KTN1, H3-5, LCA5, CNTNAP3C, RALBP1, MAP2K5, CPNE8, ZNF644, COXFA4, AKAP9, CLNS1A, GLRX2, SREK1IP1, VPS13C, NIPAL2, FAM181B, CXCR4, ST7, INPP5D, NDE1, HOXA7, HFM1, IFT74,
RXRA, CD244, AHI1, ITGB8, MNAT1, TBC1D9, B4GALT1, STARD4, ZCRB1, DSE, CNR1, FIP1L1, PREP, AFF3, TFB2M, PRSS12, LPGAT1, EIF4E3, PIGC, CDPF1, CNTNAP3, TMEM59, BICD1, DMXL2, YWHAZ,
STAU2, NR1D2, ANP32E, PAIP1, CTAGE8, IRF2, SASH1, EIF2AK2, TGFBI, TRIM33, ZNF107, PDLIM5, ST3GAL6, GSTM4, NXPE3, CHMP3, TMEM65, RUSF1, TPD52, SPRY2, CTAGE15, GPR183, SH2D4A, DENND4A, LTB4R,
MTHFD2L, SDC2, ZFP30, UGP2, DCBLD1, CNTLN, TRAPPC12, PTDSS1, CHORDC1, ARHGAP11A, COMMD1, LNP1, RNF4, STT3B, ATR, CCN2, PPA2, FZD7, TIFA, PKD2L2, UBE2N, TOR1AIP1, GLS, ICA1, TMC5,
KANSL1, RAI14, LYPLAL1, CRKL, EDARADD, NEXMIF, AP1S3, RSPO3, TMEM60, SESN3, PDCD1LG2, TRPS1, SELENOI, DEPDC1B, RHOBTB3, KRAS, RGCC, ZHX1, NPL, RMND1, TSPAN5, CFL2, PKIB, PHTF1, EZH2,
MRTFA, DHRS7, VGLL4, MSRA, CFLAR, PARM1, ZEB2, HDAC2, C8orf44-SGK3, PLXNC1, TNFRSF10B, FBXL5, IL10RA, TOP2B, CEP78, KIAA1958, ACAT1, NFE2, BMPR2, PROS1, CPSF2, VRK2, APC, REL, HYI,
RBBP8, ACBD6, CNN3, FRY, KDM3A, GIMAP5, PPP4R1, CCPG1, ZNF561, OGFRL1, DHRS4L1, SH3GLB1, ANXA4, SYDE2, ECHDC2, BTG3, ZNF623, APPL1, DMRT2, UBE2J1, CHD1L, UFL1, RNF103-CHMP3, EEFSEC, DGKE,
MCM9, ZNF354B, EP300, GPC4, ST3GAL1, N4BP2, FMO5, ANXA2R, WASF1, ZFPM2, GPBP1, UBN2, FOSL2, SLC35D2, CPM, RAP1B, FAM177A1, PLCL2, NEK9, EZR, DIS3L, CCDC18, PCDHGB4, UBN1, GPC5,
RAB31, AK5, ADGRG6, DST, NAP1L1, DPY19L4, ZBTB1, FGFR1OP2, FRMD4B, SLC12A2, GFPT1, SNX3, RHOU, TLR5, HEXA, PCDHGC3, DYNLT2, FDX1, EDEM1, PRDM1, ADGRB3, ABCB10, KIF26B, DENND2C, SPRY1,
NKX6-1, TBX20, PAG1, MTF2, EXOC8, EXTL2, MINDY2, RAB11FIP1, SLC35F1, TSEN15, LGALS8, SLC37A2, LRR1, NLGN4X, PTBP2, KLHDC1, PTPRC, GPSM2, SLC38A1, MIB1, ADAMTS15, DOCK8, APOLD1, KLF5, POFUT3,
NUDCD2, SANBR, FUT8, SYTL2, MKRN2, NUDT4, HLX, LIN7A, FAM171B, FAM120A, PALLD, ANKRD44, BARD1, QRFPR, MSL2, ROCK2, RHBDD1, NVL, NIPSNAP3B, TMPO, EBF3, TRPC3, DMRTA2, ZKSCAN5, ELMO1,
ITPR2, GALNT7, PAM, FOXN2, SAR1B, ATP2C1, SMIM14, BMP2K, HMCN1, CIRSR, UBE2E2, OSBPL1A, AUNIP, SQLE, GNG5, RMDN2, LRFN5, LARP1B, NDUFAF1, SOD2, BAG4, SOX5, CEP83, ZNF836, BMPER,
TRIP12, OLFML2B, KCTD8, UPF3A, F2R, SUPT3H, CDCA2, UBE2Q2, FNDC3A, SETD7, DRAM2, ZCCHC2, POPDC3, CIDEB, PHF10, CNTN5, NRP2, PRC1, FUT4, HHAT, ZNF267, PDE4D, TBCC, BANK1, ZNF490,
NSMAF, COLGALT2, SPATS2L, GALNTL6, ZNF420, ADAR, TMEM68, ATP10A, COX7A2P2, VPS36, PLSCR4, FRAS1, WDFY3, RALYL, TCF24, RWDD4, PTEN, FAM124B, PECR, UBR5, TOGARAM1, SNX7, FKBP9, TRIM59, DERL1,
ZNF729, CAV1, DHRS9, HOXA13, EPDR1, NCAPG, RBBP6, SSBP2, GLB1, BCL2L11, OTULIN, COL24A1, ZNF292, ARID4B, DESI2, GCN1, HGSNAT, MAP4K3, RARRES1, ERMP1, SEC63, PRDM5, SIAH2, HTATIP2, PRDX6,
BCAR3, PLEKHG3, TTPA, GAB2, CTHRC1, ADAMTS19, TIPARP, TOR3A, MAP3K20, ARV1
